Organism: Xenopus tropicalis
Source: Gene Ontology annotations
Aspect: biological process
Evidence codes: IBA biological aspect of ancestor

Genes annotated directly: involved in, IBA (6):
lta4h, alox5ap, ltc4s.2, LOC100127860, mgst2, ltc4s

Further genes annotated to more specific terms (1):
ggt5

GO term: leukotriene biosynthetic process
The chemical reactions and pathways resulting in the formation of leukotriene, a pharmacologically active substance derived from a polyunsaturated fatty acid, such as arachidonic acid.
Identifier: GO:0019370
Synonyms: leukotriene anabolism; leukotriene biosynthesis; leukotriene formation; leukotriene synthesis
Parent terms: is a leukotriene metabolic process; is a icosanoid biosynthetic process
Child terms with annotated genes: leukotriene D4 biosynthetic process (1)
